BMS-690514
Homo sapiens, DGIdb

Targets (7):
- ERBB4 (erb-b2 receptor tyrosine kinase 4): inhibitor; ChEMBL, MyCancerGenome
- FLT3 (fms related receptor tyrosine kinase 3): inhibitor; GuideToPharmacology
- ERBB2 (erb-b2 receptor tyrosine kinase 2): inhibitor; ChEMBL, GuideToPharmacology, MyCancerGenome, TALC
- FLT4 (fms related receptor tyrosine kinase 4): inhibitor; ChEMBL
- KDR (kinase insert domain receptor): inhibitor; ChEMBL, GuideToPharmacology, MyCancerGenome, TALC, TTD
- FLT1 (fms related receptor tyrosine kinase 1): inhibitor; ChEMBL
- EGFR (epidermal growth factor receptor): inhibitor; ChEMBL, GuideToPharmacology, MyCancerGenome, TALC, TTD
